Organism: Homo sapiens
Source: Harmonizome dataset HPA Tissue Protein Expression Profiles
Set type: tissue
Association: protein-tissue associations by differential expression of protein across tissues
Measurement: protein expression by immunohistochemistry

High expression (1040):
CALML3, TLE3, OTUB2, MEGF10, P2RX3, C19orf25, S100A16, C1orf216, MAPK8, STN1, RASAL2, TMEM134, RBL1, TOB1, RIMKLA, DSG1, SLC6A7, TMEM218, GASK1A, ITSN2, DAPK1, IGLL5, TEX13B, DLX4, ZNF750,
TEAD4, CLCA2, TFCP2L1, LOC102723646, MTF1, LRP2BP, RYBP, BHLHE40, GNL2, NOP16, PHF20, ZBTB8A, DCANP1, HELZ, SLC13A1, MXRA8, UBA52, TSPAN16, MX2, FZD4, CDSN, DYNAP, TREX2, LRG1, VSX2,
CASP14, LSM14B, SCUBE3, TNFRSF11B, CHRNA5, NUAK2, FIMP1, TIGD4, SMG7, MRTO4, HTR1F, OR5T2, RABL3, TGM6, NSFL1C, PRDM1, SURF2, PCGF5, OTUD6A, RPL13A, SOX15, BBX, GMNC, EHMT2, RNPEP,
KCNJ8, SVBP, TRAPPC1, PTMS, RNASE7, PCDHB8, GUCY2C, JUND, RPTN, DDX47, NCOA7, DDX50, YARS2, KRT1, RAC3, KRT2, ABCA10, SEC13, SCAND1, PRXL2A, TMEM263, HSPB8, C11orf65, PM20D2, ADM2,
ATF7IP, SGMS1, OBP2A, UBE2S, MIDN, BBC3, TET3, ZBTB1, KRTDAP, SERPINB13, SLC35D4, CYSRT1, TTC21B, KLK9, RBM18, CNFN, RP9, PITX1, NOC2L, TECR, GPRASP2, NOP53, COA7, RPTOR, STK40,
C1orf210, CCDC127, SPRR4, RHBG, MBD2, ALAS2, TRAM1, KDM4D, FAM162A, LRRC18, CNMD, SHCBP1, GTSF1, LTB4R2, AUH, ST6GALNAC2, HSPA14, PRELID2, TOMM6, OR10C1, METAP1, CSTB, NDUFA6, CFAP157, NIPBL,
CLEC4D, PI3, PARD3B, LOC101927144, RRS1, KCNJ5-AS1, CRNN, PRODH2, ITGAD, EFEMP2, ZNF677, PTEN, CCNJ, PNMA6A, MT-CO3, VPS4B, TBC1D10B, LYPD3, SPINK5, RHCG, CKMT1A, CKMT1B, MPHOSPH9, A2ML1, SAMD14,
MTCL1, TRAPPC2L, GPR171, IVL, FLG, MT-ATP8, CALHM6, FAT2, RAB2B, DSC3, SMYD4, SDR9C7, EMP3, ZNF23, LTN1, SOAT2, LANCL3, ZNF106, HLA-DQA2, SGF29, STAB1, HAS1, SERPINA7, FAR1, ZW10,
SPRR1A, TFAP2B, DSP, LY6D, PLAAT4, DDX39A, GRPEL2, SENP6, RESP18, RPS5, SERPINB3, LYLDT1, GCNT7, C6orf58, LY6G6F, SLC5A7, VPS13B, CDH4, TFAP2A, NAA25, HOPX, PLEKHN1, SLC38A4, TBC1D2, EGR1,
FOSL1, EMG1, LRRC37B, KRT13, ASB11, TAFA5, BAZ1A, KRT6B, S100A8, CNTN4, CRABP2, OR5T3, MCM10, RGL4, SLC13A5, EGFR, FA2H, GPC1, FGFBP1, TEDC2, LOC644070, SCEL, ACOX3, GALC, SLC26A11,
PTRHD1, GJA1, GSDMC, KRT14, CCR2, PCK1, SHLD2, LINC03124, CDRT15P3, ZNF784, KCNS2, NXN, CSNK1G1, ZNF444, ZNF213, RBM33, DUSP15, TTC31, CLDND2, TP53I11, ZNF185, SLC17A3, MROH1, TMA7, ZNF695,
SETD4, KLF16, JUN, GORASP1, ZNF404, POLR3C, HENMT1, DHTKD1, MBLAC2, SERPINB8, SNX18, CLDN1, LINC01546, KRT75, PRPS1, OAS3, SLC34A1, CPA5, TRIM49C, BCL9L, SEL1L3, INPP5F, GRAMD2A, WDR62, KRT36,
ADCY7, L1TD1, PINX1, CTDSPL2, ZNF628, GLYATL2, FAM117B, POU2F3, EID2, EMC8, ZNF165, LGI3, GPR108, GCH1, EIF4B, KRT6C, KRT6A, PLA2G6, COPS6, ZBTB41, UBQLNL, SMARCC1, S100A9, S100A11, DSC2,
GEM, NDFIP2, TEX14, WNK1, UFSP1, LRRC26, PRR12, ZCCHC17, CCDC24, ZNF268, DEFB119, CHLSN, KLC3, POU1F1, SNU13, CDCA8, YBX3, BTBD10, SLBP, SFN, PRPF40A, HS2ST1, PYGO2, NTN3, RBP7,
PLRG1, SLC46A3, BNIP5, ADRA2C, SPMIP6, PKP1, AGBL1, SLC1A4, SQSTM1, KRT76, GRK7, MIRLET7BHG, LPA, ATPAF1, CCR3, MAPK8IP1, OVOL1, GIPC2, KCNE1, SPMIP5, COMMD5, KNL1, TTC23, CIAO3, SDC1,
CNPPD1, PLCG1, ARHGEF38, AZIN2, CEP20, OSM, ZFP36, SMIM7, COL13A1, C15orf40, RXFP1, GLCCI1, ZNF286B, SLC13A4, SLITRK6, ZMYM2, KRT79, NLRP2, SLC68A1, OTUD4, HSD17B12, MLF1, NPFFR2, OLFML3, RPS16,
KLF4, FABP5, SRC, DDX21, KRT25, HACD1, ADAMTS7, CCDC157, SLX4IP, SCML2, ARMC9, ZNF622, CBFB, DDX19A, ZNF584, TBC1D26, ASTE1, PITPNA, PITPNB, VSTM5, OTUD3, SPINK7, SNX1, C18orf54, B3GALT4,
NOTUM, SIRT1, NLRP3, NSDHL, MDN1, DNAJC21, JUP, PKP3, LNP1, RASAL1, TBL3, KBTBD7, TMEM156, AP1M1, CGREF1, RRP9, ARL14, KCNK17, USP18, PRICKLE2, TMEM68, KRT74, PLSCR5, ABHD1, SYNE2,
SACK1B, ZC3H12C, HSPA1A, DLGAP5, NLRP11, S100A14, THADA, RAD23A, FOS, ZNF142, NOM1, SERPINB5, TULP2, HK1, LSMEM2, NPIPB8, PRRX2, NPIPB15, ZCCHC18, SOS1, DMRTA1, ACP6, NDUFA7, DYRK1B, F3,
BHLHE23, MYOG, CCDC89, FOSB, GPR160, MTMR2, SLC9A8, RBM7, MFSD6L, SAMD15, HPRT1, EMCN, GRHL1, BCL11B, POLR3G, RYR2, MAST4, ZNF691, SRSF7, DZIP1L, GPR19, CAPN6, MROH2A, FAM131A, INPP1,
XG, CYB561D1, NAGK, ASAP2, PBX1, ZNF227, DNAJC19, ZNF669, CBX8, PPME1, AURKAIP1, MMP26, DMAC2, HORMAD1, TAF8, KLHL31, MCM7, ANKRD30A, SPRYD4, HPR, PDE8B, SHANK2, PDE11A, C1QTNF1, CFDP1,
CENPBD1P, SLC29A2, PSKH1, ZC3H13, LIN54, ZC3H15, MICALL1, E2F1, NUDT13, LRFN2, SGCA, ADAM9, CDKN1A, WNT9B, BAZ2A, TSPAN6, INPPL1, TBK1, EIF4G1, PKMYT1, PHF1, LGALS7, DMRTA2, CELF4, SMYD5,
NEDD4, IFI44, CNOT6L, ADORA3, KNTC1, FAM241B, REPS1, DUSP22, ZNF532, CMPK1, APBB1, GABRP, FAM120AOS, ZBTB5, FTSJ3, POLD3, OR1Q1, TIFA, PRDM14, TEKT4, KRT83, NOP58, MAP10, INSRR, CKAP2L,
SUPT7L, GAB3, ZCWPW2, RPL10A, NFE2L3, ARID1B, PHLPP2, AHNAK2, C4BPB, DEFB108B, ZGPAT, CXXC5, SREBF2, NFKBIL1, HIRIP3, TP63, RPL35, EPS8L1, PJA1, KAT6A, CSTA, WRAP73, HPF1, TADA1, LARGE1,
STK3, ATP7A, PSMG3, TRERF1, HINT2, PDPN, NUDT14, EXOSC3, BCL11A, PCNA, IGSF11, C9orf78, GJB5, KLK8, SLC25A12, LINC02868, POLH, SFSWAP, TRAPPC12, MVB12B, RNF13, NMT1, RPL21, JAM3, CDH3,
CEP95, TFDP1, RGS19, EIF6, CKAP5, PPP1R36, NCBP1, TYW3, SPATA9, SPARCL1, WDR3, MTFR1L, ACOXL, LHFPL4, CDKL3, CRELD1, GATAD2B, EZH2, RPS20, ZNF579, NPIPB11, KLHDC3, ZBTB7A, ATG16L2, ZBTB45,
MAT2A, RPF1, PDGFA, TRIM29, CDC50B, HOXB7, CEP170B, KRT77, PARP2, TGFBR3, SFRP5, SCNN1B, PNLDC1, ARAP2, SETD7, TDRD7, ANKRD23, BST1, ELP5, GPR135, CLASRP, VWA2, BIRC5, NGFR, MED1,
GINS3, TRABD2A, TRABD2B, NOMO3, TMBIM1, CNOT12, P3H2, JAML, PRR9, GATD3, NPIPB3, NPIPB4, CBX2, LAD1, NTPCR, ARLN, NIM1K, MSANTD2, C1QL2, HSPBP1, IL1RN, CEP120, NEMP1, KBTBD6, KRT5,
SEPTIN10, DOK1, RNF141, BICD2, SEMA5B, GLT6D1, SLC10A6, MCMBP, MAPK12, B3GLCT, STK33, RPL4, TTC21A, LEPR, PPL, HOMEZ, TMEM176B, PPP2R5B, CALN1, MARK1, MMAA, CD47, PIWIL3, ISG20L2, NPIPA5,
NPIPA7, NPIPA1, NPIPA3, NUP133, MEIG1, DAPL1, ABCB8, ADRM1, PTPRK, TRIM51, TADA2B, EFNB2, RBM23, SREK1IP1, ITGA9, KRT4, LAMP5, SERP2, SERP1, FOXN3, GRM5, OVCH1, SRCAP, CIMAP1D, FASLG,
ATP2A2, ZSCAN22, S100A7, DMKN, RSL24D1, SON, PDCL2, AXIN2, OR10Q1, GSC2, RPS15, PITPNC1, SPATS2L, TFRC, AGPS, FGFR3, MYOM3, TIMP3, ARHGAP22, PAOX, HDHD5, FRAT2, MCHR1, NSUN7, STEAP1,
DIRAS1, SLC30A9, U2SURP, PDPR, ZNF688, DCHS2, TXLNA, CEP78, SNRNP25, C2CD2L, TRIM24, CDK4, LOC102725415, BTNL9, SLC35A3, ATP13A2, MIPEP, CREBBP, GPR173, RPP30, CABP1, PNMA3, PYDC2, KDR, ESR1,
TRIR, CAV1, KRR1, CATSPERB, SMC1A, THAP12, SULT1C2, GRB7, MICU3, LOC100507670, CRK, PLD1, SMPD2, HDAC6, MAS1L, MAP3K11, SENP2, EIF3C, PSKH2, EHF, PIK3C2A, FAM9B, COP1, UGGT2, ZBTB48,
LPCAT4, YAE1, OSCP1, PROM2, PNISR, KRT38, SLC41A1, ZNF296, GLS2, DSCC1, MSRB1, EIF3K, SYPL2, SELENON, VIPAS39, RNF175, LARP4B, INCENP, L3MBTL3, SUMO3, TIPRL, ZNF33B, ZNF33A, SURF6, RPL13,
MRPS17, MAPK1, EPS8L2, SENP3, SDE2, CFAP90, GPALPP1, SAMHD1, OXER1, FAM13B, MANSC1, CEACAM8, SERPINB4, AFF3, NUP107, IL36R, USP47, SLC11A2, KDM4E, ART5, MPHOSPH6, KLHL36, CAMSAP3, PABPN1L, ZFHX3,
KANSL1L, ALDH3A1, RALY, CBLL1, USP9X, UBTD1, BRME1, SACK1C, HMCES, TRADD, MAPK13, CD44, NYAP2, NDUFS4, POU3F4, PHF3, TRIM67, ITIH5, KIF14, ZNF37A, MDM4, POLA1, HCCS, PDZRN3, JAKMIP3,
SNHG28, RLIM, ITPR3, CFAP126, UTP18, TAF1D, FIGN, EIF3CL, TP73, UTP25, ZNF428, ZNF570, RBMS2, NELFA, TRPA1, ILRUN, KANSL2, PLD4, MEI1, POLR2A, GTF2H1, ATXN7L1, RTP4, ABCG4, SLC6A8,
ANLN, ACCSL, PATL1, TMEM266, EIF2S2, KRT15, HSPB1, PVRIG, LYG1, TPD52L1, ECM1, CWF19L2, SALL1, ADAM7, DHX38, SMIM24, C2CD4B, RAPGEF5, TSEN15, IP6K2, C7orf25, SACK1G, S100A7A, DOCK11, IL1R1,
GARIN5A, NR2F1, PWP2, RNF152, PTPN2, PPP1R3C, ITGA11, HEMK1, FLII, AFG2B, SRP19, MAGOHB, HBS1L, INIP, SERPINH1, GTF2H3, MAGOH, CDC20, HSPA1L, ZNF703, DLX6, HELLS, TTF1, ASCL3, SHISA2,
GTF3C6, SNORD21, RPL15, PCYT1A, ABTB1, SERTAD2, NUTM1, SLC6A13, RASSF6, NCAPG2, NUP58, ANKUB1, GSDMD, PLEKHM1, PINK1, LLGL2, CLUH, CEP89, ASTL, COPS9, SLC26A1, CCDC61, GALNT1, PPIL4, NFE2L2,
DMTN, RPS14, PPP1R10, BRIX1, HLA-DOA, ETV3, TRPM7, PNRC2, RPF2, MED18, POM121, NIPA1, ZNF569, GGN, RPL23, ANP32E, UBQLN1, TRAPPC3, HSF1, SLC39A2, POLR2H, IRX2, KCTD20, CHEK2, SLC66A1,
DYM, TCP11L2, COL18A1, ARL6IP4, OR4C3, KRT34, KRT33B, KRT33A, ADGRF1, IRF7, HAT1, ABITRAM, ACOT11, POP5, POLR1G

Low expression (2359):
LRRC3 ACHE TMEM205 GIMAP5 ADGRB3 USP12 USP46 DCUN1D3 CD164 MRPS30 ITCH BPIFB6 CTSB BACE2 SLC25A11 CA13 CTTNBP2NL PNPLA8 HPS4 SRRM3 RNF111 PTPRJ RUFY3 MMUT ACTL8
CISD2 AIMP2 DNAJB14 UHRF2 CTSV CHST2 PRR15L ZNF778 GALK1 ENTHD1 RALA DNAJB11 PPM1K HACD2 EIF2S1 TRPM6 SIPA1L1 LAMTOR1 PPIL3 DOCK7 MORN1 RNF216 PDLIM5 IRS2 SCO1
EPHA6 HAUS2 KAZALD1 TLN2 NETO2 ZMYND19 PRDX2 CMKLR2 DYNLRB1 MTX1 CTDP1 LPAR5 APMAP DCTD PGRMC1 VAPB LRRC3B CDK19 CALM2 PI4K2B WNT2 SFXN4 MSH2 KCNA1 ARL5A
ARL5B MIPOL1 COMMD9 NAALAD2 IQCE BEX3 ACOT9 USP14 RFC1 DHRS3 PRRC2B SMIM20 NHS CRACR2A PRKAR1B GRAMD1B CTBS CDKN2D TMF1 COLEC10 IKZF4 GDI2 IGSF10 PPP1R2 KCNS3
SLC50A1 SRPX2 FAM120A MED27 AGPAT2 AK1 FBXO6 SMIM14 TCEAL1 SNAPC5 EFNA3 PHLPP1 INSM2 GSPT2 WDR91 CALCOCO2 MRPL52 DHRS7B NECTIN3 KLK14 PSMD8 CCDC42 TAFAZZIN CLTC ZFC3H1
SGMS2 LRRC66 RGL1 SEC16A SUSD6 TMEM9B UGGT1 CYB5R4 TMPPE ABCA3 INTS6L GFI1 REC114 ZNF548 ARL6 PREB QRFP TBCE PMFBP1 MRPL27 ZNF577 SPOCK2 PPP1R9A GNE SPINT2
SCN9A STK32C TCL1B RAB11A TBC1D20 SRRD LOXL2 COMT NEK7 CLRN3 IVNS1ABP CPA4 USP30 SLC27A4 BLOC1S4 SNX29 FRMD5 CNOT10 HOXB9 ZNF140 SQOR DTD2 LRRC75B GLT8D1 EDEM3
CXCL11 HERPUD2 GRK6 TMEM39B FOXO1 PTPMT1 FST CDC26 SLC22A25 TRIM8 PHF12 GJA9 EMC7 SLC15A5 GLOD5 LRRK1 GOT2 ERGIC1 ARMC7 GDI1 ZNF805 GATB DPY19L3 TMEM223 MIGA2
ACSS3 RAB31 PSMD12 RRM2B TYMS ZHX3 BCO2 PBXIP1 PDHB TRIM56 ERAP1 MARVELD3 RERE CAD SPECC1 TRIO MKRN1 RAB11FIP2 SRD5A3 DUSP6 C8orf44-SGK3 SGK3 INPP5B SYVN1 ATXN2
CLRN1 ITGB5 CDH7 TBC1D16 LIFR TEKTIP1 TXNRD1 SCAP ZNF462 LURAP1 RHOA LIF SCLT1 PRDM2 CRH LPAR2 MAP2K3 PON2 ADAMTS15 DRC5 ACVR1 IQSEC2 TPI1 DLEU1 IFFO2
MAS1 MFSD11 SNX3 BMPR1B FBXW10B PPT1 GABRG3 AMDHD1 KASH5 GLIS1 ATP2B2 AP2A1 CHST15 CTSD ICOSLG FTSJ1 DMAC2L HMOX2 ZBTB37 CSDC2 CMC1 APOL2 FLJ40288 ASB5 HTT
NAPG SP100 MT-CYB RAB18 OR2M4 JTB HIBADH SIM1 ABHD2 FLOT1 RAB6B ALG9 DIPK2B UGT8 YBEY ADAM15 SARS1 PGBD1 TLR5 SLC7A4 POU6F2 CYB5D1 WDFY1 NCK2 CHRNA1
LITAF IGSF9B CETN1 EIF5B HAGH GPR4 CCDC82 KIF1B RAB4A IDE PTGR3 PIDD1 CCT3 CCL17 NPPC FAM219A CHML RILPL2 PPIP5K1 WDR31 CDS2 SPIB TCEAL7 ZBED10P TBC1D12
IGF2BP3 SERPINB6 PIP5K1C SMYD2 RAB9A DCPH1 TBX3 ZFYVE1 NAPB SELENOP TXNDC15 ZP4 TMEM184B TMEM25 ZNF749 CNPY3 VRTN LINGO4 CCDC27 NAXD NTAQ1 VPS13A AMZ1 CYRIB CIAO1
PDK2 LHPP TMEM234 PCDHGB3 PROX2 NUDT21 CALHM1 LOC100653057 PPM1A FNDC3B NR1D1 MOGS SKIC3 RGS7 LRRN4CL GTF2H5 ZNG1A ITPA NIPSNAP3A DDX59 PPIB POC5 ERP29 PRKRA MED16
LSR WDTC1 SDSL ASMTL SOCS1 EDA UBE4B OPN3 EFNA2 PPFIA1 SKI CRCP VSIG8 NGLY1 RBM45 JMJD7 PLA2G4B JMJD7-PLA2G4B RMND1 BMF SLC39A8 WFDC5 ZNF345 TSLIG3B CTNND1
FAXDC2 EXO5 ESS2 BAX CIDEC IRX1 STARD10 RGCC CPNE5 ATP6V1B2 DDC ATL1 TLCD1 ZNF251 SAMD4B MCOLN2 SOCS6 TRIOBP SSR3 CDKN3 NIPSNAP3B SALL3 CREB3L1 RHBDF2 NME9
LRRC8D TBC1D15 PLAGL2 TPP2 HEPH ABRAXAS2 TNMD SRR GOLIM4 EBAG9 CACNA1G IPCEF1 TANGO2 TRUB2 NMI CHMP4C ZNF347 LIAT1 CMTM4 MKLN1 PDE5A CHPF2 GGT7 STX12 KDSR
TMEM225 BMPER RPS6KA3 PRMT5 MTM1 LMBR1 PFN3 ZNF10 NELL1 MAPK9 ABLIM3 SLC35B4 TOR4A ZNF397 SCARA5 SP3 FAHD2A COQ5 KLHL25 CMPK2 VAV1 TRIM59 CCK ENPP2 WASHC2C
WASHC2A TMX3 TMEM176A PIK3IP1 NDOR1 C3orf38 PCGF1 ARMCX6 NCLN PGF ST6GALNAC4 COG5 SMG1 PPP1R13L GNAL SNX10 FRK BLOC1S5 FITM1 LOC102723386 WDR83 FOXRED2 GARNL3 NRG4 GIMAP8
TRIM4 SNX11 NCKAP1L BDKRB1 MARCHF1 TEN1 SIRAL1 GARIN1B DNAJA1 UMAD1 TRIM60 ARAP1 NEXN RICTOR GBA2 FLVCR2 TMLHE TRIM3 FAHD2B GPR22 CRISPLD1 ANGPTL1 MYLK4 TMEM45B KIF26B
PREX1 ZNF665 KDELR2 PICK1 C1orf220 ZNF189 ING4 IL12RB2 MRPL22 F2RL1 FAM3C ZCCHC2 BLTP2 DNAH8 VPS37B MTX3 GNB1L TM9SF2 BMERB1 ERAP2 TSNAXIP1 COL12A1 TNIK NXF5 ANGPT1
INPP4B AGBL3 EXOSC8 C9orf72 RAP1GDS1 CHMP4B EIF2AK4 DDX17 PPP1R3F ARL8A CIMIP6 NBR1 MANF TCAF2 CYP1A1 CDK5 MCAT UTS2 SAXO1 OR4K1 ATG101 LOC102724536 ERO1B LRRN1 ERI3
USP31 NXNL2 MOCS3 MEGF11 VBP1 UBE3C WDR13 QRSL1 CHCHD6 IGDCC3 FLOT2 VPS11 MGAT4A TRIM58 PRXL2C CENPF CERS4 ARL11 SIRT4 ANXA11 DNAI4 SOCS2 PLPP6 SPRY3 MYEF2
CAP1 NDUFA2 THEMIS2 RRAGA RRAGB ATP8B4 RARB COG8 HILPDA ZSWIM6 TMEM51 NAGA YWHAE DPP3 UTRN AGFG1 IL12A HK2 CACFD1 CPNE7 PIK3CD-AS1 PFDN4 METTL8 GAS1 SLFN12L
ARHGEF2 CLEC16A DUSP1 NPLOC4 RPL38 TMEM143 TAF12 TBX19 NOL4 CALU GTPBP8 LDAH SIKE1 P2RX4 B4GALT7 ZC3H11D ERLEC1 SCIMP TTC14 PCNT TMEM17 MCM3AP MLLT11 MRPL2 NEURL4
DDX3Y DEPDC1B OR10S1 ECHDC3 TMCC2 SPCS1 OXNAD1 RHOH SEC23B GRB10 PACS2 ERLIN2 FIBP SLC29A3 CCKAR UPF3A QPCT CD101 NDP NEO1 NCKIPSD TUT7 GMFG GMFB TRIP6
ACSL3 TICAM2 TMED7-TICAM2 KRT73 BMP3 DICER1 ENKD1 STRC BAIAP3 LDHB OXCT1 MMRN2 MUTYH CFAP251 PXDNL ZNF275 ZCCHC4 SPATA31F1 IDI2 POLR2I DDRGK1 SAYSD1 IDH2 HHIP SFXN3
MYO1H CELF3 USP15 UBA5 CDK15 NFKBIA HMGCL BCAR3 VAMP7 RPS6KA6 PIGL TRAPPC4 LSS PKD2L1 BBS5 ALDH16A1 IER3 FOXD4 FOXD4L4 FOXD4L5 FOXD4L1 FOXD4L3 MAP3K13 EIF4G2 KDM5D
UBASH3B ANKK1 ELP2 LRAT C3orf70 SLC35D2 PC TPP1 OXR1 CENPV ACADS DCTN5 LRRC28 ZNF662 ENPP4 DDOST UBE2N LOC102723812 COX17 AIRE BRWD3 KLB HSD17B4 NRF1 SLC12A2
HOGA1 GLCE APPL1 PLPPR4 ARHGAP19 ITGAV ARHGDIG UBAP1 DZIP3 FBP2 ALDH9A1 MRPS7 CDS1 TRIM50 MORN3 EIF4G3 NRN1L C3orf18 AKAP19 C1orf159 MFAP3 PAFAH2 CCT5 B4GALT6 PLPPR5
TSFM BACE1 GPRC5B TBC1D8 INKA2 CHCHD5 EDIL3 GBE1 DNAJC1 SSR1 PDXK CRYL1 CNKSR2 PLXNA2 VPS26C ST3GAL3 ANO10 FAM171A2 BMPR1A TRPM5 KRABD3 MTHFS ERG28 RHEB ALDH1L1
PPM1J USP29 AGAP3 HDDC3 SPATA6 EXTL2 CHST8 CCDC182 ESYT1 ECI2 FGR SNX31 GREB1 SFRP1 ADPGK GABBR1 GET4 YIPF3 GPR3 IPO5 MBD3 SPATA2L CHMP2A ALS2 SERPINE1
RNF121 ARHGAP29 DCAF11 OOSP1 OR7C2 EID1 TECPR2 NKAPD1 DTNBP1 EDEM1 CORO1B DNA2 PLAA FAM110D SPAG17 THBS2 PPID CAPN5 ZFP14 PPP2R1A BCAP29 ADD1 OR2D3 RBBP9 GSX1
MARCHF4 ARPC5L EML2 ARPC5 EOMES TTLL4 GOSR1 CFAP418 TTLL11 PDCD6IP ENTREP3 ZNF596 RAPGEF6 THAP2 ATP6V1E1 CHPT1 LMO2 MRPS31 GABPA BDH1 ZNF132 MAP3K21 MFN1 GLRX5 CEBPG
PRRC1 DHCR7 PDE7B CFAP46 ST8SIA6 DNAJB7 SELENOS SDC3 TEX47 SYPL1 KLHDC1 DBI RPP14 CTSA COL6A2 ZNF181 BLOC1S1 RPN2 ZNF157 FCHSD2 MFF SLC25A42 GALNT2 TNFRSF13B ARPC3
LCN8 ZNF790 UGT1A6 CREB3L3 IL22RA2 LIPT2 FKBPL NME6 SCUBE1 ZNF174 PSMB4 LMCD1 IRF9 ASNSD1 LRRN4 TUBA1B SLCO4C1 COA1 ADAMTSL3 XK PGAM1 PGAM4 SYDE2 LRRN2 ZNF837
PFAS NDUFAF7 ACAT2 CACNA2D4 LANCL1 B4GALT3 ASTN2 CFAP61 ADAP1 ATP1B4 ABI1 COX15 DHRS9 CYP24A1 PHC1 KIF5A DRC12 CDNF HLX COL1A1 ZNF26 HEBP1 ACTR1A MTARC2 NDUFA12
METTL9 CRHR2 OTOP3 FGFRL1 PCP4 RBMS1 PARVG DRC9 RGP1 OLIG3 SAMD12 RUVBL1 LRFN3 PFKFB3 AWAT2 LINGO2 ATP2A3 CATSPERG FRRS1 PTGR2 ZP2 RGS22 DCBLD2 ZNF626 NOS2
PGP UNC5CL RIPK2 FUT8 STAMBPL1 TK2 ARHGEF17 PNPO MAP6D1 PTGIS THNSL1 ACADL CAMK1 ADAMTS4 ELOVL3 POMGNT1 RABEP2 MAMDC2 FH PEBP4 CEP85 FAM229A CRYM BDH2 C2CD2
LINC03042 SLC13A3 NUDCD1 RBM20 FIBIN CPEB1 MVK DSCR8 DCTN4 IRGQ BCL7C LSM7 PTPRM ALDH6A1 STX11 HGF PKN1 LRP4 CDK5RAP3 IARS2 SLC15A4 CASP10 AKNAD1 PCDHB5 LRRTM3
ZNF831 ALDH3B1 RNGTT LPIN2 ARHGAP26 CCDC134 USP40 RAB1A TMEM131 EPHB4 DFFA TCP10L2 SYNJ1 ACP1 ELOVL2 CIMAP2 GINM1 ACTR2 INSYN2B FHOD3 NTMT1 TSNAX FRMD7 PLPP2 TUBE1
H6PD SFMBT2 CPB2 BACH2 KERA CES5A UBXN11 GAPT ZFP36L2 DNAH17 APIP SLK TSC22D2 CNTNAP1 MSL2 NANS RNF144A ZNF133 DDX3X FXYD6 VWA1 SMARCC2 TWSG1 CDH9 GRHPR
ECE1 SGPL1 ARF6 PRKAB2 ELK3 ARL6IP5 POLRMT NTRK3 HLCS TMEM141 ZNRF1 ACIN1 GARIN2 AAMP SEMA3A ATP6AP2 METTL13 DDX20 TDRD1 WDR35 BMPR2 DOCK8 EMILIN3 PARD6B ATRN
GPR101 RTCB S100A1 PAPLN MYO1C IL23A ACAA1 AXDND1 ACAP1 QNG1 TXNL1 MAP3K9 DOCK6 MRPL30 CTSO MTR FZD10 PYHIN1 POSTN MELTF EFCAB6 PLEK2 DNAAF6 UBA7 SPCS3
ZNF266 IDNK MYBL2 SPNS1 RRP15 UBALD1 NDFIP1 TENM1 ANXA5 PIERCE2 METTL4 HYCC1 ZNF76 MYSM1 HJURP VDAC1 IL20RB FN3KRP PCSK6 ZBTB20 RESF1 RAPSN ERGIC3 LMAN2L DERL1
ARHGAP21 EXD3 BRAF CHCHD1 PCCB USP16 MDH2 ENTPD4 ABCG8 MIR3064 CDC37L1 MIX23 ETFBKMT PXDN CDK2AP1 SNAP23 SKOR2 DDX55 CDK14 CTIF COQ7 TPCN1 NOL10 EIPR1 STT3A
CLIC4 GLIPR1 AFF2 GPLD1 ACOX1 SPATA12 FDPS THUMPD1 MTERF1 TRAPPC13 FCAR STRN3 ME2 MAP2K5 GFI1B ELOVL6 C6orf89 TBC1D31 RNF31 CTSC CLCN2 ROPN1 DHRS7 LRRC49 PDE8A
TRPV4 ITGBL1 SLITRK4 GALNT14 LRTM2 MYO5A PIP5K1A NSUN5 CEMIP2 ZNF366 WNK2 HMGA2 LRRC14 TRIM5 ATP8B1 NPC1 STX3 MALRD1 AKR1A1 GPC4 TFG NHSL2 FES MBTPS2 SLC6A9
PWWP2A KCTD19 RTCA ARL10 SELENOT VTI1B CD74 KCNJ10 USP2 GDF6 ORAI2 EXOC6 ARID5A CHP1 WDR48 KCNMB1 KPNB1 PP12613 UGCG RNF139 PIK3CA ADGRF3 RNFT1 MMP11 FAM241A
KCNJ5 CLSTN3 ALKBH3 GASK1B CUL2 SPATC1 STX18 RAD51B PJA2 MC4R GDAP1 ACTR3 WFS1 CDHR1 JAK2 ABHD15 EVI2B SH2D4A CSF3 PPM1L CCT6B GREM2 FRMD8 RAPGEF1 HAND2
MKKS RINL ZNF768 LGR6 GSTZ1 MVP VPS37D PPIAL4D PPIAL4G EDEM2 REEP6 CFAP263 NKX2-2 OR13C3 ZDHHC17 GAN TTBK2 UBE2D4 UBE2D2 UBE2D3 UBE2D1 RBMS3 SIRAL2 ETFA YIPF6
FN3K LAP3 RPGRIP1L LPCAT1 UBE2G2 GLI1 BAMBI CDC50A METTL5 DNAH7 PSMB2 KIFBP SHC2 ZC3H10 MEPCE MPDU1 PRPF3 DACT1 DECR1 ANKRD40 SPATA2 CCT2 CASP9 M6PR CLSTN1
EMC10 RALGAPA1 MXD1 ATP13A4 MC5R LPGAT1 CLIP3 MBNL1 WDFY4 BIN1 HUWE1 BEGAIN FNDC3A PPP6C CASP12 SDS GINS1 ITGA7 DYNLT3 SLCO4A1 TGIF1 RGPD1 CCDC88B PARK7 HDHD3
NHLRC3 PHLDA2 ALKBH5 IL10 VKORC1 ARSA LGR5 FDFT1 MIR1915HG MINAR1 HAND1 LOC113230 MSTO1 ATP13A1 ASPA TOX CCNB3 TMEM204 PLCG2 RAP1GAP2 CLRN2 PCM1 RPN1 BMI1 SCP2D1-AS1
IPPK JCAD TMED8 CEP70 LXN UNC93B1 GNAI2 TRIM52 PTP4A2 CCDC68 KIF3B TAF6 HIKESHI ALPL ARMCX4 CRYGN RASD2 HINT3 KIF5C MPEG1 RSAD2 METTL21A PREPL BSX SLC9D1
PRKD3 ESYT2 TMEM18 FRMD4B VPS8 C8orf44 NPB SLC16A12 MAGEB17 FOXP4 DCAF8L1 PDK1 LPIN1 STEAP2 ABCC9 NBEA ST6GALNAC6 STS SACS XKR4 MAGEA11 PRKACA RWDD4 GK5 ENOPH1
UBE2U PDZD8 WNT10A PALM KIF9 MORN5 TTC32 IGBP1 NLRX1 SHLD1 PRKAR2A LAMB4 MZF1 GUCY1B1 RASGRP4 PTHLH GCLM NBN PRKN CLIP2 GFRA3 CBX5 GTF2A1 NOMO1 DFFB
USP32 C9orf40 ANKRD18B ZSWIM1 TET1 SGCZ CFAP52 SLC9A2 ANKRD18A EPHX4 PLB1 GFM1 SEMA3C ITPRIPL1 TCHP KCNJ4 TTC8 TSPAN33 NPHS1 CT83 PDHA1 FAM199X FUCA2 TREM2 NDUFAF2
PSMD10 TPST2 BNIP1 SLAMF6 C22orf15 SPMIP7 MPZL1 DHX58 FAM163A CALR KCNA6 STARD4 CEP44 FHIP1B HIP1 LARP1 GMPR MTPN CSDE1 MMS19 PCED1A GOLPH3 GRK2 ESD RPLP0
CLTA NLRC4 SECISBP2L PRKCD LRRC15 RNF10 SNX4 NPSR1 TMEM87A TRPV1 SHPK CPT2 MTCL2 HLA-E KTI12 MCF2L SNX2 ACTR3B SAMD9L TMEM125 ECSIT GARRE1 CLGN CARD14 NELL2
EREG AADAT MSH6 NOG MGAT4C HCK FOXP2 DHRS12 METTL16 CLASP1 RRH BMP1 FRAT1 RTL9 AOC1 CRACR2B NSF DIAPH1 B2M LARP4 IGF2R DDX56 NEUROD4 PIGG TMEM115
PRAM1 SLC16A7 GPR62 DNAJB9 MBIP GLO1 SPMIP3 FRMD6 RASSF9 TXN2 SLC35F5 ROPN1B GCK ASAH1 RGPD5 RGPD3 RGPD4 PGK2 UBQLN2 FADD MRAP LINC01600 LMF2 SPRING1 APOOL
PDE4D TMEM106C ZSCAN21 LRRC74B HCFC2 ZNF324B ALDH18A1 METTL27 ZNF350 TMEM175 RELA CYB5D2 FKBP2 SND1 IFNLR1 ANXA6 TNK1 MGAT1 NADSYN1 SPMIP10 KCNRG ERMAP APOBEC3C ABHD11 ARID3A
YIF1B CDH18 VAC14 UBE2H HJV LRCH1 LOC102724825 EIF2AK1 TTC16 MAGED2 ANKRD7 DNAH10 PRTN3 ADO SLC35F3 DDX10 BAG2 CHM OGFOD3 SCN3A RETREG2 SCNM1 SH3RF2 TPGS2 ALDH7A1
CLMN ADAMTS9 PPP1R14D SLC5A11 PEA15 HCFC1R1 SFXN2 IL24 PEX19 ZBTB46 TTC1 TPH1 ARFGAP1 FUT2 STARD6 PTAFR PDIA5 SUPV3L1 STK17B NPY5R UBXN1 STX5 TLN1 CAMK1G ARMC5
EPS15 HSP90AB1 ASPHD1 CAPN12 FAM20A CEP63 LIPK EPHX2 CRACD TNS3 NIT1 TRAK1 ADD2 DIABLO C7orf57 PRPF39 OXA1L PEX26 DERL2 MAD2L1 STIP1 MRS2 BTG3 PAK1 ATP5IF1
NUP62CL AVEN SCYL2 DENND4B RFX5 MYT1 CACHD1 IPMK SYTL4 ARID4B OR13D1 DNAL4 LOC101929829 ZFPM1 KCTD6 GALNT7 LRRIQ3 TBCB SPTAN1 SETDB1 EFCC1 ACADVL SMC6 AJM1 KYNU
MAPRE3 TSPAN13 DHDDS GRIK3 ATP2B1 MGST1 C2orf15 CARS1 DDA1 WDR64 WDR43 VRK2 SNX7 DPM3 PTPN12 SIGIRR BAK1 HSP90B1 SAT2 C11orf24 C11orf52 TJP2 GOLM1 ZNF358 CAMK4
NFATC2 YWHAG MSX2 PFDN1 SLC36A1 CADM1 F5 AIFM1 PABIR2 ETV4 WASF3 TNFSF15 TMEM71 FHIP1A FAM81A NTN1 RBL2 GRINA NCSTN NEU1 NRK FAM107B SLC25A36 PIKFYVE KIF2A
MAFB TMEM192 ENPP5 JADE3 GLT8D2 OSBPL8 SLC6A3 ABCG5 UNC13B LOC101060835 UAP1 ELL3 RELB ENDOG STYXL2 ZNF333 OR2K2 ARHGEF39 SPRY4 EIF3L ADAM8 LCNL1 IQCK LDLRAP1 SHANK1
VDAC3 SULF2 CARMIL3 FAM167A-AS1 PRKCZ SPATA20 RAI14 CLXN MPPE1 CYP26B1 RXFP3 MRPL40 DCAF4L2 MFSD6 AOPEP TRIM35 ADGRG5 CEMP1 ATPAF2 LIX1 STAT4 CCRL2 RO60 ICMT DGAT2
RNF157 COMMD1 CLCA4 CCDC71 NFKB2 NID2 SAMSN1 OR51Q1 MRPS14 GSDMB MID1IP1 RAB17 COLEC11 KYAT1 ADA2 KLKB1 LRRC27 NLRP10 ISLR C17orf75 ENPEP HEPN1 GPATCH2L BAIAP2L2 LILRB5
CEP97 SLC25A13 BRI3BP GUSB SLC10A4 OTOP2 KLHL20 KCTD17 HSPA2 GGCT ASIC4 TNFRSF1A KLHL11 ARHGEF18 TMPRSS11F QRICH2 THOP1 VNN3P VRK1 SPATA13 PEBP1 ATF2 AKR1C3 TAF4B TSACC
RERG MCCC2 SCRIB TULP4 CNR2 RAD51AP2 GCDH PHF19 NOL4L CRYZ DDAH1 MACO1 RTL8B RTL8A RTL8C ID4 SAP30 ZNF576 GALNT18 METTL24 CDC34 C19orf12 ATG12 ALDH1A3 PNCK
WFIKKN2 SLC2A10 RSPO3 RINT1 SPMIP8 EEF1E1 CNTN6 KMT2D RARS1 TES OTP NR2C2 SYNGR2 NME8 SAV1 PLPBP LYSMD2 GALNT6 TBC1D1 SNRPA C22orf23 SLMAP SPTBN1 CYGB FUCA1
TRIML1 GEMIN2 ACOT12 VAMP4 TMEM94 SS18L2 MPC2 VSTM2L ATP6V1C1 TMOD3 SERTAD4 CLCN7 CAPZB METTL18 SORCS3 KCTD3 PDCD5 TIGD6 ACLY GJD2 DYNC2I1 AGAP4 AGAP9 AGAP11 DDAH2
MEIS3 HECA ST3GAL2 GFRA2 UPK3B APEH KIAA1549L PAQR9 SRF LOXHD1 ADCY2 IL15RA OTOR PCYT1B GPR152 CXorf38 UFL1 ZNF527 MBD1 CYBC1 SMIM19 GABRR2 SEMA3G ATP6V0D1 CAPN13
ZNF317 RTL10 SYNC FKTN SEPTIN8 OAS2 ZBTB24 DSN1 LOC102723473 LMAN1 CCDC91 PAAF1 ANGPTL5 ERP44 ABHD4 TFB1M CLDN5 WASF1 PCDHB15 TRUB1 ACO1 ANKRD37 WNT9A SEC24B AMBRA1
REV3L VEGFD FKBP7 RAB41 ST7 ZNF540 DNAJC24 TRMT61B WEE1 KRT37 IFNG NAAA CSF1R ATP6AP1L MIR1-1HG TRMO WDR86 ARHGAP31 MAP9 METTL15 DEFB118 ADPRH PCOLCE CORO7 CA14
HCFC1 DCUN1D1 ACOT8 PDRG1 LOC102723826 SLC71A2 GCSAM PGM1 FAM167A ATP1B1 BTBD3 HIVEP1 POTEJ RECQL CORO7-PAM16 CFAP141 MIR9-1HG ABRACL OAS1 TRAPPC8 CXCR1 ASB7 ATRNL1 SPDYE4 PTCD3
OPALIN PDGFB METTL22 HPS6 TSPAN4 RB1CC1 DTNB NUFIP2 KCNA2 USP4 H1-8 TXNDC12 PDC AHRR GNRH1 TNFRSF9 B4GALT2 TLR3 SIGLEC7 LYG2 BNC2 ADD3 SVOP AZI2 MMP2
TMEM260 TNFSF14 HYLS1 CCNI2 MFSD12 SEMA4G NUDT16L1 ACSS2 TRIM61 CTBP1 ALG2 PDE4DIP GSTM2 TWF1 ADGRA3 ITGA6 PSMA3 GAL3ST1 LTA RNF39 ZNF704 STARD7 EPHA3 CLEC4E NOX1
LOC729173 TTC17 BCAR1 HROB GRHL2 SEMA4C BRINP3 EDARADD SUMF2 ALDH1L2 NSUN3 ABCC3 NLRP14 HSCB RIPK1 MPRIP SLC39A6 IL25 NHLRC2 TARBP1 IFITM5 KLHL8 ADGRE3 MARVELD2 SANBR
PLCE1 SLC24A3 PTGR1 LRRC20 CYTH1 GLRA1 CLMP NKAIN4 ULK3 RABL2B XPO6 ANKZF1 KIF21A NDEL1 KCNA10 ZNF135 ATP13A3 SEPTIN6 SEPTIN11 GABARAPL1 PCDH10 PRR32 MROH7 SPATA6L FAM185A
ADPRM GARS1 MBTD1 PCDHA2 C1GALT1C1 ZNF674 RBM47 IL33R HOXC8 USP42 CHKA TRMT1L PDE4B TRIM55 SMPD4 ARSB CILP2 CA11 WT1 IL1RAP RBKS LRCH4 MYMK GIMAP2 MANEA
HIC2 DEPTOR NQO1 DAP CD163L1 RBM38 SLC27A2 MRPL20 TERF2IP IRAK2 PCMTD2 MS4A8 LOC100996919 CANX CD151 PPTC7 MOGAT3 GRIP1 ACBD4 MAGI3 IFT81 ABCF2 B3GAT3 TEKT1 GALT
MED20 TJP3 C3orf52 HSD17B14 ZNF574 STX16 LDLRAD2 DCTN6 GAPVD1 SPG11 LUZP2 SLC45A4 CNNM4 CCDC70 HPGD SMAD2 MYO1B PAG1 CLPTM1L GOLGA1 KDM6B SSX2IP AAR2 CIART ACAA2
RABL2A CRTAC1 PCCA KLF15 SLC30A1 TSPAN14 BOD1 BOD1L2 SLC5A12 ACCS DGUOK B4GALNT2 SPSB2 ZNF550 ATP2B3 JRKL RSPO2 MAPT IMMP1L MAGEE1 GPT2 GCAT ABCC10 POMT2 RNF7
PFDN5 OSGEP ZXDB ZXDA WDR24 AMD1 NOX5 NDRG2 USP21 SLC37A4 LOC100506302 IMPACT SLC20A2 NAT8 CFL2 ZRSR2 HYAL1 MCUB QTGAL IFI44L ZC3H7B TRAPPC5 CPED1 TEX2 SYT14
PDCD10 PHYKPL CD300E FRMD3 PKIA CEP164 DZANK1 HTR1E CASP8 CCT7 ACKR3 ILDR1 KCND2 PICALM TM6SF1 SUPT4H1 SAC3D1 ALCAM BROX CCDC85C RASA2 CIAO2B SIGLEC14 QSOX2 MAP3K20
HMGCR IFNGR2 TASOR FUT6 FUT5 FUT3 GALNT12 ARFGEF2 MSN SLC47A1 KRTAP23-1 PIGX ZNF565 LDLRAD3 MITD1 RHOBTB3 ANXA2R LTK FAM114A2 CHRNA7 ACAP3 WNT8A ZSCAN32 CEACAM4 SWAP70
MEN1 SLC6A6 UBXN10 ITSN1 HRNR NXNL1 SHROOM3 PLAU PRR23E PRM3 TSC22D4 BTN3A1 CCDC158 ERCC6L2 MRPL41 MAPK11 SAMD9 PNPLA1 SH3BGRL EPN3 GSTK1 PCDH11X UNC13A ARHGAP44 HAX1
SLITRK2 UBAC2 ACSS1 NQO2 LDAF1 GDPD2 TSPAN31 PRDX4 GNB1 GNB3 GNB2 SNRPD2 PNMA2 KIAA0513 RALB XKR9 WDR89 VPREB3 IL4R KLC1 RGS6 GPANK1 HDHD2 ADGRE5 PPP1R37
OAT SLC7A5 VCL ABHD3 TBC1D25 ZNF654 MPND CD200 CFAP47

Set: vagina
A canal in a female mammal that leads from the uterus to the external orifice of the genital canal. (BRENDA Tissue and Enzyme Source Ontology, BTO_0000243)
